T helper 2(Th2) cell, Lymphoid tissue, Peripheral T-cell lymphoma
Homo sapiens, CellMarker 2.0

Cell Ontology: CL:0000546
Papers: Defining signatures of peripheral T-cell lymphoma with a targeted 20-marker gene expression profiling assay. Haematologica 2019 (PMID 31488561)
Tissue: Lymphoid tissue
Condition: Peripheral T-cell lymphoma

Marker genes (2):
- CCR4 (C-C motif chemokine receptor 4): experiment (PMID 31488561)
- GATA3 (GATA binding protein 3): experiment (PMID 31488561)
